decreased substantia nigra size
Mus musculus, Mouse Genome Informatics, Mammalian Phenotype annotations of single-gene genotypes

decreased size of the substantia nigra

Identifier: MP:0020543
Synonyms: decreased locus niger size; decreased nucleus niger size; reduced locus niger size; reduced nucleus niger size; reduced substantia nigra size; small locus niger
Parent terms: is a abnormal substantia nigra size

Genes whose perturbation gives this phenotype (4):
- Hipk2 (homeodomain interacting protein kinase 2): Hipk2<tm1Ejh>/Hipk2<tm1Ejh> PMID:17159989
- Trappc9 (trafficking protein particle complex 9): Trappc9<tm1a(EUCOMM)Wtsi>/Trappc9<tm1a(EUCOMM)Wtsi> PMID:32877400
- Pitx3 (paired-like homeodomain transcription factor 3): Pitx3<ak>/Pitx3<ak> PMID:12655058
- Prkn (parkin RBR E3 ubiquitin protein ligase): Prkn<tm1Roo>/Prkn<tm1Roo> PMID:17623040
